# Nsd3 (nuclear receptor binding SET domain protein 3) (part 1 of 3)

Organism: Mus musculus
Source: TFLink, small- and large-scale evidence

Targets (7550):
Trpv2, Usp22, Cab39l, Cfap52, Tipin, Cep70, Rabif, Pmpca, Adarb1, Ubxn8, Ggnbp2, Ubr1, Lin54, Timm8a1, Plgrkt, Ect2, Cgn, Fbxw5, Atp6v1b2, Nop58, Ubl7, Spata17, Rpl7l1, Rlim, Lhx2,
Gm20517, Cc2d1a, Arhgap22, Amer3, Bub3, Dcaf12, Tmem143, Ptpn2, Actn1, Cox11, Sil1, Recql5, Dynll2, Dhrs13, Cdc123, Zranb2, Ndufb6, Usp18, Prickle4, Mrpl3, Tnfrsf21, Mtrr, Tmem242, Zscan22, Fmc1,
Intu, Ctcf, Nanp, Hmgn1, Scmh1, Txlng, Cep97, Serpini1, Tcf25, Idua, Anxa5, Coa5, L3mbtl3, Ccdc43, Plpp1, Myo1h, Kcnq3, Tmem219, Hspa4, Ankle1, Trap1, Atp5if1, Alg11, Rbck1, Rab6b,
Rabep1, Vav1, Trappc2l, Mrm1, Edem3, Pigw, Grb2, Fancd2, Pcnx4, Cdc14b, Snrnp48, Gstk1, Bola3, Pik3ap1, Pnp, Eif1a, Pten, Rbm48, Pdia5, Cct3, Tubg2, Kat5, H2-D1, Ripk2, Zfp326,
Suv39h1, Hspbp1, Chmp4b, Zbtb45, Thoc1, Metap1, Nckipsd, Nid2, Trem2, Ddx49, Pan3, Actr8, Mon1a, Chn1, Maf, Dmac2, Spsb3, Marchf1, Eva1b, Plcl2, Ube3b, Cpt2, Ash1l, Sgo2, Prpf18,
Raph1, Tmem191, Cited2, Dpm2, Btg1, Hras, Zfp763, Brd2, Cops3, Rbbp7, Cxcl14, Purb, Cnep1r1, Zfp39, Med24, Fbxo47, Nedd4, G3bp2, Zfp672, Adrm1, Mitd1, Gpatch8, Axin1, Atg14, Alas1,
Ptpn9, Ccdc82, Ppp1r15a, Mapk1ip1l, Ier3ip1, Itgb3, Rab22a, Olfm1, Deaf1, Phf10, E2f8, Rps16, Mob3b, Snrpf, Prmt3, Ap1g2, Mkks, Msto1, Dlst, Rbm15, Copg2, Cdk9, H2-K1, Senp8, Ccnb1,
Cyth4, Tsnax, Rcc1l, Cyren, Klhl20, Atf7, Wdr26, Trim14, Abcg1, Fbxo33, Arl2, Zfp367, Trp53i13, Kpna6, Nras, Arhgap4, Il16, Zfp207, Pxmp2, Lrrc20, Tmem86a, Ncaph2, Zc3h12a, Col1a1, Gm11168,
Zfand4, Cnih2, Gemin5, Sec11a, Tprkb, Cenpo, Rassf1, Atp6v0b, Orai1, Garre1, Ints10, Tdrkh, Poc1b, Ganab, Ttpal, Eaf1, Ap1b1, Rin3, Pcnt, Mydgf, Clock, Tspan32, Rcan1, 3110001I22Rik, Aacs,
Zfp560, Ints12, Rbm25, Zbtb7a, Ripk1, Ddx1, Snrpd1, Skic2, Cfap410, Efr3a, Rbm19, Piezo1, Dzank1, Sfxn5, Bclaf1, Ip6k2, Caml, Med13, Zfp398, Mob1a, Desi1, Chchd1, Alyref, Klhl10, Cenpn,
Cnpy2, Foxred1, Zc3h3, Cfap54, Adgrg1, Cdc50a, Bet1, Csnk1g2, Slx4ip, Swt1, Zfp768, Taco1, Mettl14, Rpl21, Bard1, Dctn4, Sik3, Mthfsl, Cpne1, Tbcb, Akain1, Vps39, Phip, Knstrn, Tnks2,
Inka1, Itgax, Elk3, U2surp, Setdb2, Cyp39a1, Zfp397, Wdr74, Epn1, Lcmt2, Trp53, Dph6, Psmd11, Tbc1d19, Osbpl8, Zfp318, Penk, Rassf10, Slc7a1, Mphosph8, Leng8, Washc3, Dhx9, Prorsd1, Asb1,
Olr1, Nkiras1, Mgst3, Dock5, Ttc1, Dhrs11, Ppp6r3, Ppp1r12b, Endov, Ahcy, Lars2, Dusp12, Ndufa11, Tada2a, Cstf2, Psmd3, Sh2d3c, Foxj2, Exoc4, Ptpn7, Mgme1, Ttc5, Rreb1, Rnf227, Samd8,
Lemd3, Anapc5, Eif4g1, Ttc12, Bacc1, Cad, Slbp, Clec4e, Fbxl13, Golga2, Rhobtb3, Dock6, Dnph1, Klhl15, Tmem41a, Ppp1r15b, Cux1, Nfkbid, Mlst8, Rps3, Brms1, Tfrc, Htatsf1, Slc66a3, Rps5,
Nisch, Lrrc40, Nbeal1, Nde1, Tmem59, Myo6, Spata2, Sinhcaf, Ccdc25, Armc6, Dhrs7, Mrps30, Fbxo38, Iqsec1, Abraxas2, Mmab, Plrg1, Mylk, Mtres1, Mrps17, Zfp26, Dnajc24, Ddhd2, Grwd1, 4933427D14Rik,
Dact3, Parp3, Slc25a30, Vmn1r4, Plin2, Rfx1, Cog4, Sdhaf2, Fars2, Tufm, Tomm7, Brd9, Tmcc2, Xrcc6, Rab7b, Srrt, Neil1, Prpf40a, Tor1aip1, Dip2a, Katnip, Ccdc62, Spock1, Dpy19l1, Serinc1,
Rad54l2, Bysl, Syf2, Gdf5, Slc48a1, Mprip, Otud3, Derl3, Kirrel3, Lhfpl7, Eri2, Rcan3, Lhfpl5, Slpi, E2f1, Ache, Usp32, Zswim4, Mtx3, Traip, Wif1, Slx9, Prrc1, Zmynd19, Rbpjl,
Atmin, Emc1, Prkcd, Armc9, Cyp51, Elob, Pabir2, Brd7, Pou2f2, Snx27, R3hcc1, Vgf, Psmc5, Clpp, Rrm2b, Hint3, Wtap, Ddx18, Mapre2, Nop16, Tyrobp, Ap5b1, Gpr146, Celf6, Slc3a2,
Ipo9, Gatc, Poglut2, Ltbp2, Taf13, Ckap4, Txndc15, Col6a2, Usp39, Atg9a, Paqr3, Klf4, Traf1, Scn8a, Ccdc124, Trak2, Chuk, Gm5475, Anks3, Lrrc59, Tlr6, Phpt1, Ikbkb, Gtse1, Npdc1,
Hoxa9, Vhl, Spart, Ankib1, Gm10719, Nkapl, Tmem154, Nr1h2, Elmo2, Afp, Ssrp1, Stim1, Mrps21, Dcbld1, Trim21, Npm1, Tmub2, Mcm7, Apba1, Ndufa12, Cst3, Eef1akmt4, Qsox1, Hnrnph1, Cd2bp2,
4930544D05Rik, Acot9, Slc66a1, Hmbox1, Slc46a3, Ptrhd1, Narf, Ptpru, Ik, Pgrmc1, Dclre1a, Ppib, Nenf, Syne2, Ewsr1, Rpap3, Rlf, Cox6c, Heatr3, Prrc2c, Sharpin, Twf1, Ercc1, Trim16, Cdadc1,
Dgkg, Prc1, Kctd2, Taf11, Ptbp3, Bhlhe40, Clasrp, Atp5me, 1810062G17Rik, Ankrd40, Phc3, Mkln1, Sulf2, Thbs1, Ccdc47, Wdr77, Pwp1, Ola1, Sh3bp5l, Slc25a45, Trim12a, Eif2b3, Skp2, Pkmyt1, Edf1,
Ttc7, Pkn1, Usp48, Gfm2, Tmem163, Csnk2b, Kctd21, Cnpy3, Snx16, Zfp61, Ikzf2, Rora, Ggct, Dnajc17, Ephb3, Nktr, Trav16, Ilkap, Fdx2, Tmeff2, Hdac8, Spopl, Ing4, Mier3, Ppfia3,
Rgs3, Mul1, Polr3b, Mapt, Washc4, Ap2b1, Slc38a12, Rab3ip, Mrps18b, Ap1s1, Sptssa, Polr1has, Babam2, Fbh1, Abce1, Pacrg, Maml1, Mnd1, Atp8b2, Psenen, Tpk1, Gcn1, Coro1b, Depdc1b, Fam171b,
Prx, Dmxl1, Shc1, Anxa4, Gtf2ird2, Khdc4, Extl2, Mrfap1, Ppil3, Ccne1, Nsun5, Hdac10, Isca1, Wdpcp, Prr29, Yif1b, Tmem167, Rfc2, Bbs10, Tmed9, Mtg1, Usp34, Bod1l, Cldn15, Ddx11,
Slc7a5, Gpx3, Slfn9, Riok2, Nob1, Tia1, Dmwd, Gm5617, Mef2a, S100a13, Fundc2, Sco2, Ipo11, Telo2, Srsf3, Rpl29, Glmp, Recql4, Hyal2, Pea15a, Aarsd1, Zfp446, Usp40, Smyd2, Sepsecs,
Brd3, Lyzl4, Uhrf2, Zfp646, Septin11, Tbc1d20, Gm10722, Mcf2l, Csta2, Sclt1, Prodh, Gnptg, Rad1, Tmc8, Tcp11, Tedc2, Srsf6, Insig2, Unc119b, Fam222a, Gh, Wdr82, Acad8, Ndrg1, Rbks,
Mtg2, Nagpa, Hdgfl2, Rere, Nmral1, Hspa14, Ncf1, Pitrm1, Plekha3, Atp8b5, Itprip, Asph, Lap3, Hmgb2, Cnot11, Tars1, Galns, Hdhd5, Tapt1, Dpm3, Cenpb, Cmpk2, Tnfrsf14, Mthfr, Pigm,
Dclre1b, Mtrf1, Cpne2, Rbsn, Tmx1, Cdip1, Pmm1, Cstdc4, Hs2st1, Calm3, Thap11, Maip1, Clp1, Per2, Ighmbp2, Zrsr2-ps1, Abhd4, Nf1, Dclre1c, Calm1, Nr1h3, Pask, Lyrm4, Mrps18a, Sart3,
Wdfy2, Pitpnm2, Zfp319, Amigo3, Yju2, Snhg11, Sdad1, Golga7, Mms19, Usp47, Tnfsf13, S100a4, Rbm4b, Rnmt, Ogdhl, Eif5a2, Bbs12, Chrna1, Gatad2b, Heg1, Acad11, Slc25a5, Impdh1, Nucb1, Palm,
Rpl13, Nt5dc3, Gm26596, Baz2b, Nfx1, Sirt6, Ninj1, Cd320, Mcrs1, Dnajc22, Pigk, Lancl2, Snn, Ten1, Cenpt, Grk2, Zscan25, Immt, Tpmt, Rps21, Zdhhc12, Kif18b, Msh6, Asb3, Zfp729b,
Rab3il1, Alg8, Stx11, Bend6, Tor2a, Ppp1r16a, Zfp747, Inpp5d, Hnrnpa0, Pafah2, Rars2, Thumpd2, Ly6e, Prdm11, Pa2g4, Zfp771, Ube2d2a, Tpm3, Arhgef10l, Vta1, Arb2a, Ifih1, Mapk8ip2, Qser1, Rnf139,
Gfer, R3hdm4, Sfr1, Ckap2l, Bop1, Gphr, Fastkd1, Gm6034, Patj, Snrnp25, Cep350, Rtel1, Gadd45g, Clec12a, Def8, Zfp146, Glt6d2, Creld2, Saysd1, Prkaa1, Plekha2, Cpsf1, Traf4, BC025920, Cotl1,
Gon4l, Irgm2, Hirip3, Txndc9, Aptx, Cercam, Rps25, Nelfa, Klhdc10, Zc2hc1a, Macf1, Sp3, Wasf2, Sfxn2, Zranb1, Atxn2l, Znfx1, Xrn2, Anp32e, Endog, Pdap1, Bclaf3, Alg9, Zdhhc5, Ahsa2,
Mphosph10, Cdh24, Ncf4, Slc12a9, Patz1, Muc1, Tmco1, Zmat5, Tmem19, Ube2v2, Nup42, Zfand1, Gm7008, Egln2, Rex1bd, Pole3, Cdc42bpg, Smim5, Gm49486, Hax1, Stk3, Srbd1, Gli1, Adamts8, Ufm1,
Tlcd3a, Polr1b, Hspa1b, Slc2a1, Letmd1, Ift38, Snx5, Zfp513, Mad2l2, Ighv1-61, Zfp790, Hmg20b, Lmo4, H2bc3, Zfp810, Sertad3, Atf2, Smpd3, Cars2, Med12, Cul1, Txndc17, Prickle1, Gale, Cdh23,
Pfdn1, Kdm4a, Ptpn11, Mdh1b, Thyn1, Tmbim1, Sfswap, Ms4a3, Rpn2, Haus6, Tnfaip2, Pcyox1l, Orai3, Lin7c, Zbtb40, Baiap2, Rragc, Aldh1a2, Sh3bgrl2, Usp30, Cnih4, Vps33b, Lgals8, Fbxl12, Iqgap3,
Rassf3, Usp38, Bak1, Ubxn7, Camk1, Camta1, Tmem192, Plekha8, Cenpf, Zfp335, Hmbs, Ubap1, Accs, Cflar, Gtf2h3, Zfp229, Cav1, Zfp516, Ap3m1, Eme1, Ppp1r3f, Stom, Tspan18, Usp28, Ankrd17,
R3hcc1l, Psmg1, Ap4e1, Tlcd2, Rdh11, Apaf1, Slc39a10, Hsd11b1, Spns1, Xndc1, Rftn1, Mtif2, Anxa3, Fam219a, Pinx1, Armcx4, Hrob, Cenpw, Tmsb10, Abhd17c, Suclg2, Elf4, Rbl2, Tbpl1, Ing2,
Hcfc2, Hmgb1, Rexo5, Spry2, Rpp30, 9530068E07Rik, Rsf1, Cog5, Eloc, Nol8, Skil, Ypel3, Pcsk7, Dgat1, Rbm7, Glt8d1, Gm21992, Zfp579, Dgcr8, Nelfe, Hsd3b7, Ercc2, Utp23, Faap100, Mto1,
Actr10, Polr2j, Cox7a2l, Exoc6, Ctnnd1, Lsm2, Nbn, Mterf3, Zfp995, Pim3, Brms1l, Mis18a, Cs, Rap1gds1, Cfap210, Mtln, Mvp, Melk, Cfap126, Zzz3, Ttll5, Pank2, Nfam1, Ttc41, Shld2,
Ddah2, Arl10, Dnajc30, Enho, Ptdss2, Atrip, Pelo, Slc33a1, Abi1, Pfkfb1, Tecpr2, B3gnt3, Ciao3, Dnai7, Hmx2, Mrpl36, Cmtr2, Chmp2a, Skap2, Ddx19b, Syp, Glg1, Fastkd3, Rala, Mroh8,
Dcaf10, Immp2l, Hbegf, Cenph, Gtf2e1, Spata13, Hexim1, Ulk4, Nudt16l1, Cramp1, Lef1, Ncoa2, Lmtk2, Hivep1, Psmf1, Nsun6, Tex48, Phb2, Eif4h, Kctd9, Tmigd3, Zbtb21, Sptlc1, Stat5b, Clic4,
Fiz1, Sin3a, Elovl5, Rnf166, Lrrc8b, Gm10715, Creb3, Polr2m, Fastk, Entpd5, Rraga, Psmd4, Xrcc5, Haus3, Cnot7, Fech, Atl3, Apool, Uhmk1, Icmt, Mief1, Rapgefl1, Ctif, Zfp593, Zfp712,
Gm9936, Med9, Zfp609, Trnt1, Drc8, Zbtb12, Zmym6, Zswim8, Zdhhc4, Plekhh3, Aldh18a1, Atp13a1, Psme1, Agap3, Ncbp3, Armc7, Atg9b, Arl6ip4, Svil, Fam193a, Baz1a, Igsf8, Ywhaq, Dhx35, Mkrn3,
Rbm17, Polr3g, Vpreb1a, Ndufs7, Snrk, Arl13b, Tpd52l2, Pif1, Fpgt, Tgm1, Rabgap1, H2-DMb2, Odad3, Wdr37, Cks1b, Abitram, Secisbp2, Mtf2, F2rl3, Cyb5r1, Gm28051, Lztfl1, Ssr4, Rybp, Tmem259,
Fam241b, 6430550D23Rik, Xpnpep1, Amz1, Akap7, Stag1, 9130230L23Rik, Ttc33, Ddx3x, Nubp2, D930048N14Rik, 1700069L16Rik, Arl11, Ccdc73, Mapda, Opa1, Srrd, Gars1, Col4a2, Tusc2, Chaf1a, Cct6b, Fastkd2, Sgk3, Acat1,
Commd4, Pals1, Tbl1xr1, Nedd4l, Tapbp, Trpm8, Nap1l1, Vegfb, Ssr1, Gmeb1, Coq3, Pot1b, Ptrh1, Coq6, Naga, Med1, Acot8, Xpc, Zfp87, Nt5c3b, Utp25, Dnase2a, Pkd2l2, Rbbp6, Ampd3,
Rpl10, Ipmk, Cct8, Bag5, Mns1, Tbc1d31, Lrpap1, Cops7b, Hnrnpr, Mst1, Mrpl18, Fam151b, Sae1, Ccdc69, Adck1, Rnf26, Ccdc18, Sc5d, Lin37, Trem3, Fntb, Focad, Rpl18a, Yju2b, Lipt1,
Zc3h6, Ccdc71, Tgfb1, Atad2, Epas1, Fam174c, Elovl7, Nutf2, Tcaim, Arhgap39, Bub1b, Slc25a40, Jdp2, Snrpd3, Rasgrp4, Primpol, Mgll, Fhit, Micos13, Prpf31, Map7, Med30, Hscb, Zfp58, Chmp1b2,
Mettl23, Neurl4, Rfng, Arpc1b, Rpusd1, Atxn7l3, Kif22, Man1b1, Trmt2a, Ahsa1, Pkig, Mta2, Sned1, Rexo1, Agtpbp1, Eif2ak1, Rab35, Smchd1, Chtf18, Tesmin, Il6st, N4bp2l2, Eapp, Rpp38, Mrm2,
Rplp2, Ldha, Epg5, Rnf44, Ccdc92b, Pxmp4, Cops8, Tpp2, Acad12, Mllt10, Rerg, Ramacl, Ddx25, Hnrnpul2, Rab39b, Nfe2l1, Lsm11, Gtpbp4, Rps12, Wwp1, Abhd14a, Rnf19b, Wdr6, Tle4, Rnd2,
Nsa2, Nomo1, Lrpprc, Ssbp4, Qtgal, Acbd6, Copg1, Dhx32, Ppt1, Trim30a, Cep152, Akr7a5, Diaph3, Akap8, Dus3l, Zfp94, Krcc1, Gm20449, Stfa1, Sat1, Lmo2, Tubgcp2, Tm9sf3, Aox1, Apobr,
Erp44, Gpr176, Rcc2, Mysm1, Micos10, Zrsr2, Tmem167b, Atad3a, Cstf1, Slc5a3, Taok2, Dis3l2, Spef2, Cdc37, Lrrc75a, Nfkbil1, Scarb2, Tbrg4, Spag7, Nme3, Ppp1r9a, Sugp2, Metrn, Sgsm2, Pld2,
Tgm2, Rfxap, Zfp668, Zfc3h1, Copz1, Zbtb41, Cnot3, Fosb, Arfgef1, Ermp1, Eme2, Casd1, Ttc39d, Mogat1, Sephs1, Rpl24, Ppp2r5c, Kif26a, Spryd7, Stk38l, Nup205, Cd164, Fnbp1, Kif24, Sco1,
Ccnl1, Ring1, Wbp11, Myc, Fgf9, Sirt2, Trpt1, Flnb, Dcaf6, Zgrf1, Wipf1, Retsat, Mex3a, Lsm6, Pigf, Rasl2-9, Psmc3, Trim23, Septin9, Atg2a, Fbxo36, Limd1, Ndufb7, Acsf3, Zfp942,
Uqcr10, Dmxl2, Alkbh6, Elac2, Rnf135, Rin2, Arnt, Ppp4r4, Prps1l3, Akap8l, Lypla1, Rrs1, Nol6, Rfx2, Ube2t, G2e3, Mfap3l, Brat1, Rps6, Arl4d, Smim12, Snx4, Tcp11l2, Slc16a1, Trmt10a,
Prcp, Psma4, Pum2, Pxn, Slc23a2, Taf9, Stab1, Cyp4f13, Cpox, Abcc10, Bud31, Clic1, Amd1, Zbtb44, Dagla, Tnfsf12, Cfap46, Pfdn4, Naa10, Aip, Ccdc97, Ciart, Srr, Rac1, Zfpl1,
Samm50, Tmem53, Gins1, Ndufb11, Ift56, Zbtb3, Slc7a6os, Clptm1l, Rasgrp2, Elmo1, Gatm, Tmem260, Dnlz, Mrps23, Gm49342, Aasdhppt, Cd200r4, Exosc4, Hk1, Acap1, Gm21969, Pidd1, Mgat5, Pex26, Rps6ka3,
Epha7, Cul4a, Zfp105, Adam11, Phyh, Fem1c, Eef1akmt1, Cyfip1, Zfp507, Aldoa, Mipol1, Smim13, Zfp746, Spata7, Itpr1, Klhl35, Airim, Gcc1, B9d1, Helq, Abcc1, Mrpl48, Mad2l1, Aebp2, Ccdc126,
Map1a, Noc2l, Acbd5, Cnnm4, Mblac1, Foxd2, Virma, Atf7ip, Zfp236, Zfp972, Slc41a2, Ddo, Tbc1d23, Ncapg2, Trim30b, Hipk2, Cemip, Lhfpl2, Cyrib, Cep68, Npepps, Kit, Ccdc71l, Trnau1ap, 6820408C15Rik,
Sirpd, Ap2m1, Nck1, Mocs3, Josd2, Pomt1, Slc25a1, Taf6, Jun, Tbccd1, Cycs, Pot1a, Gls2, Pigl, Cog1, Jmjd6, Tubb5, Cbfa2t2, Galk1, Kcnk12, Vdac3, Smarcd1, Cdk14, Atp5mj, Hyal1,
Oaf, Rprd2, Cyp1b1, Rps23, Ppm1g, Ivns1abp, Gps2, Isoc2a, Tmem120a, Itgb4, Fbxw7, Lrrc49, Rapgef1, Rpl32, Adipor2, Pias4, Prkcb, Hes6, Vps52, Nherf1, Satb1, Ebi3, Cask, Rida, Smc3,
Dut, Kif9, Dohh, Fbxo11, Slco2b1, Chd2, Gna13, Hddc3, Pcgf6, Mrps25, P2rx1, Zbtb43, Aak1, Nol4l, Morc2a, Ppp5c, Zfp81, Cacnb3, Ccdc102a, Ctdp1, Ccdc186, Tut4, Vasp, Gpn1, Bdh1,
Frmd8, Tcf7l2, Izumo4, Cytip, Rbm12, Ap1m1, Ovca2, Eepd1, Rasa3, Pold3, Dnttip2, Adgre5, Galr3, Xrcc4, Nyap1, Rnps1, Zfp458, Rtn4rl1, Cxcl10, Ufsp1, Tusc3, Ankrd24, Spop, Cdc25c, Exog,
Ppwd1, Rsrc2, Stard7, Dnmt3a, Chek2, Rtca, Gk5, Lrrc73, Spaca9, Mfsd12, Dnah17, Pgk1, Jtb, Rc3h1, Upf3b, Jade1, Trp53bp2, Nup43, C2, Pecr, Gpank1, Fbxw11, Mtmr10, Man2b2, Uhrf1,
Tex10, Ift81, Irak1, Angptl8, Trim45, Ndufv1, Sass6, Btg3, Shld1, Prrc2a, Edc3, Vps41, Zcchc24, Timm22, Tfg, Ogdh, Tmem101, Cdc42ep4, Mkrn2, Elp4, Rita1, Ndufs8, Mettl9, Pacc1, Sec11c,
Dgkz, Ctnnbip1, Cpa3, Tmem201, Bltp1, Gfi1b, Ube2z, Zfyve9, Gfpt1, Ddx17, Fbln1, Gtpbp10, Kcnk6, Vps26c, Gsk3a, Prag1, Otud6b, Idh3a, Cdkn1a, Crkl, Tpcn2, Kcnj6, Lrrc27, Acaa1a, B3galnt2,
Rasd2, Bin2, Tube1, Pheta2, Ccp110, Rab5a, Nup88, Ppp1r9b, Ilf2, Nlrp3, Ubn1, Nfkb1, Larp1b, Fnbp4, Zfp788, Dvl3, Alg3, Zfp938, Trim59, Mafg, Atf6b, Tmem70, L2hgdh, Lrrc56, Ift88,
Tbc1d17, Ssbp3, Chchd7, Cdc14a, Map3k9, Tmc6, Mark3, Rbm43, Thap3, Tmem184b, Ddt, Brme1, Taf1b, Wnt9b, Reck, Ccnd2, Hccs, Rfx5, Wdr83, Gys1, Mcph1, Set, Med8, Brcc3, Ccdc191,
Frmd4a, Pgam5, Bin3, Rtn3, Zfp267, Atxn7l2, Sash3, Dusp7, Tm4sf19, Rps17, Sell, Erlin1, Msh3, Parp6, Cenpl, Arap1, Tinf2, Poldip3, Btbd19, Zfp85, Gpn3, Kif16b, Eif3m, Fank1, Smarce1,
Ikbkg, Catsperg1, Fbxo5, Gas7, Ulbp1, Rrp15, Cdca7, Mrpl10, A330017A19Rik, Tfcp2, Ncoa5, Wbp4, Drg1, Hnrnpa3, Mapkapk5, Arl5a, Ralbp1, Trmu, Usp42, Pitpna, Gchfr, Papola, Dhrs7b, Pfas, Wrap53,
2210016L21Rik, C1qtnf12, Ctnnal1, Dbil5, Tent4a, Szt2, Mettl25b, Pigx, Zbtb33, Dscc1, Ralgps1, Elp2, Ube2v1, Id1, Gpc2, Tuba1b, Tbkbp1, Erich5, Ptpre, Ier3, Igf2bp1, Gapdh, Atp5f1d, Casc3, Mybl2,
Ift140, Tm7sf3, Vezf1, Ubr4, Rpl31, Exo5, Rnase4, Tmem50b, Pdzd9, Adprs, Card6, Eif4a2, Rrp12, Exo1, Asb7, Tent4b, Zfp687, Afmid, Cd81, Dolk, Ssu72, Ccnk, Atp5po, Spred3, Itgb3bp,
Cks2, Taf6l, Mettl17, Tstd3, H3c2, Setd1a, Rnf19a, Eef2kmt, Hdhd2, Vps29, Khdrbs1, Fkbp14, H3c1, Uqcc6, Yipf5, Tnpo2, Xpo6, Hebp2, Dedd, Larp4, Kcnab2, Siral2, C2cd5, Nek3, Rab6a,
Ube2c, Polg, Nars1, Stat5a, Mus81, Aldh16a1, Gpd2, Elp6, Commd2, Rnf220, Pex1, Wsb2, Kyat1, Ddb1, Cfap97d1, Cibar1, Ccne2, Tmem11, Trmt1l, Elf1, Mgst2, Gm9978, Sf3a1, Tmem170b, Cldn11,
Tsen15, Mcu, Zcrb1, Sh3glb2, Vps35, Mrpl45, Cox10, Bbof1, Atg4d, Pcbp1, Lrch4, Pus3, Rab8b, Pskh1, Mettl6, Tasp1, Ddit4, Npcd, Rdh12, Cct4, Alms1, Mapkapk2, Lcor, Atf6, Cdk5rap2,
Stau2, Gpbp1, Pdxk, Rad51ap1, Nthl1, Ltbr, Pex7, Hsp90ab1, P2ry2, Aco2, Map6d1, Comt, Clca4b, Dnajc13, Clasp1, Pcyt1a, Fbxl5, Ifngr1, Gmeb2, Urgcp, Jkamp, Taf4b, Otulinl, Kpnb1, Msl3l2,
Fes, Zup1, Fgfr1op2, Rabl2, Rad51, Vash2, Mthfd1, Dpy19l4, Mrpl21, Sms, Morn2, Slc35e3, C1qtnf1, Snw1, Mpi, Nol10, H2ac12, Brca2, Pcif1, Tgoln1, Mocos, Ndufc2, Ttll9, Arid4a, Zfp949,
Sdhb, Akna, Galnt2, Rad23a, Ptpn18, Dcbld2, Foxk2, Ints5, Fbxw9, Vps16, Apbb1, Aoah, Catspere2, Dlx4, Galt, Pds5b, Exoc7, Tcf4, Akap1, H2bc4, Tmem69, Mcm10, Bbs4, Gm28047, Ppp2r2d,
Epb41, Npl, Ints7, Mettl22, Cd34, Asb15, Lxn, Arhgap31, Prmt7, Pttg1ip, Lacc1, Atp6v0d1, Usp19, Pclaf, Mrpl58, Rusc2, Lrrfip1, Pde3b, Ythdf2, Alpk1, Themis2, Zdhhc20, Snx29, Eef1e1, Fa2h,
Ptp4a2, B3galt4, Grin2c, Ckap5, Tmem218, Prdm9, Ogfod3, Sh3tc1, Rnd1, Pradc1, Mms22l, Ccdc15, Osbpl7, Adprh, Pbx2, Slc24a3, Ildr2, Pgbd1, Fignl1, Ksr1, Phf7, Knl1, Pak4, Lrriq3, Cbarp,
Lsm3, Gltp, Pde6d, Pdf, Tmem106c, Chit1, Trim28, Rmnd1, Pla2g6, Pik3r4, Hif1an, Mknk2, Tmem43, Rara, Afg1l, Zfp943, Slc2a8, Pih1d1, Zfp41, Cyp24a1, Ikzf5, Spire2, Ncbp2as2, Slc67a1, Ppp3ca,
Smpd2, Crtc2, Laptm5, Taf5l, Erh, Uba2, Gpalpp1, Nme7, Mpp3, Pop4, Cxcr4, Tmem273, Reps1, Tmbim6, Vma21, Fam111a, Arpc5l, Cenpk, Hace1, Cetn3, Cfap119, Maged2, Drd1, Gm10717, Atg4c,
Laptm4a, Prkdc, Stard6, Thbd, Gm17349, Rnf41, Fancg, Mon2, Alad, Cept1, Bbx, Zfp280d, Psme4, Apbb2, Lats1, Chd4, Mtfr1l, E2f4, Zfp120, Prex1, Gpcpd1, Snapc4, Iqch, Kmt5a, Gm28042,
Dock3, Zfp292, Marchf6, Ndufa10, Ldaf1, Fdxacb1, Rnpep, Gtf2h1, Guf1, H1f4, Rpl8, Spred1, Clk4, Psd, Commd9, Pts, Dnajc9, Actr1b, Mtss1, Magohb, Nom1, Nt5dc1, Oaz1, Cep295, Fn3krp,
Nrbf2, Zfp984, Pitpnm1, Dmac1, Lif, Map3k2, Mrpl15, Ddx41, Pebp1, Fyttd1, Shq1, Fam174b, Atp5mf, Ero1b, Mtmr4, Zfp281, Dusp22, Cmtm8, Smad3, Zbed4, Zzef1, Eml2, Faap20, Tnip2, Kcns2,
Cggbp1, Smad7, Lcn2, Napg, Mccc1, Rtn4r, Tob1, Mrpl9, Pdcd7, Isl2, Pik3ip1, Mettl15, Snrpe, Gprc5b, Syvn1, Gsx1, Snrpb, Evi2a, Nadk2, Gpr19, Crk, Ptpra, Sec24b, Uqcrfs1, Snx8,
Btk, Mroh1, Herc6, Prrg2, Nme1, Pfkfb2, Pnn, Itfg2, Aqp11, Gnpat, Pkn2, Pars2, Immp1l, Alkbh4, Plec, Zfp268, H6pd, Mrpl40, Mrpl19, Kat7, Retreg1, Phospho1, Thada, Agrn, Hdac6,
Zik1, Tob2, Kptn, Opa3, Ebf2, Cyld, Cep20, Umad1, Txnl4b, Slc25a28, Mpz, Skic3, Ctnnbl1, Dync1li1, Ttc39a, Cry2, Itgb5, Gm1110, Rcbtb2, Ap3s2, Rhbdd1, Alg10, Mak16, Cd14, Clk1,
Uggt2, Gcfc2, Cuta, Mocs1, Gtf2h2, Nebl, Elf2, Herpud2, Fkbp4, Rfc4, Cish, Epop, Haspin, Cln8, Rasa1, Arcn1, Wdr13, E4f1, Gbp4, Mkrn1, Rnf111, Meis1, Sugt1, Phax, Trim56,
Slc41a3, Rgs2, Nit2, Vti1a, Bub1, Tmpo, Rps20, Ubxn11, H2bc21, AU040320, Cdkal1, Fcmr, Sypl1, Sgcb, Rpl5, Phlpp1, Tmem62, Cd180, Utp14a, Pigz, Esd, Slc61a1, Nsl1, Rpap2, Emc3,
Cxcl3, BC024978, Plekhf1, Ctsh, Rap2c, Nt5c2, Itpk1, Zfp472, Wdr18, Eif4g2, Kcnh6, Zc3h12c, Rnf20, S100a1, Det1, Rrp9, Rab23, Zfp971, Mrps15, B930094E09Rik, Nfe2l2, Lst1, Zscan12, Pam, Cdc5l,
Rhebl1, Myo9a, Gsdmd, Zmym5, Atp5pb, Foxs1, Vps45, Zfp605, Col15a1, Ulk2, N4bp3, Pcgf2, Matk, Dlgap4, Fuz, Caprin1, Ift52, Uchl3, Dgcr6, Marf1, Rac3, Fhl4, Gpatch2, Kdsr, St3gal4,
Khsrp, Rnf185, Zc3h11a, Alkbh7, Tbc1d14, Pik3r2, Myo1d, Kansl2, Mtmr1, Klf13, Rspry1, Rchy1, Hspa8, Cnppd1, Kat14, Arhgap30, Tubg1, Zfp958, Spout1, Ly9, Arid1a, Wdr7, Tbrg1, Mtarc1, Dpp7,
Susd3, Galnt10, Pafah1b2, Mapk3, Tcam1, Syap1, Dnhd1, Raf1, B9d2, Dusp3, Strap, Ppil4, Lrrc47, Rab7, Ezh2, Btbd10, Bcl7b, Lat2, Poll, Gm21981, Rrp36, Tmem177, Ints9, Vamp8, Pag1,
Kdelr1, Ctsg, Spata20, Fdxr, Eif2b1, Kin, Slc37a2, Map3k14, Plcb2, Ppp1r8, Ino80d, Rint1, Cabyr, Slk, Tysnd1, Zfp110, Ttf2, Zfp457, Atf7ip2, Adam17, Naxe, Aire, Mff, Tmem169, Sun2,
Ttc9b, Fndc1, Krr1, Pus10, Gcc2, Atp6v1c1, Lgals3, Pfkl, Cenpp, Gm26920, Trim41, Hoga1, Arl3, Rmdn1, Swsap1, Lrrc8a, Ndufaf5, Ppp4r1, Msantd2, Ankhd1, Ms4a6c, Dusp6, 2700049A03Rik, Zbtb20, Ercc4,
Saxo2, Zfp213, Pate2, Asns, Plxnb2, Itpr3, Sema6b, Erlec1, Slc25a13, Sars2, Ppip5k1, Coq8a, Atic, Rpl4, C1ql4, Copb2, Poli, Ndufa7, Mipep, Dhrs1, Fmr1, Vkorc1, Wdr45, Plcd3, Nudt3,
Ndufa2, Rps6kc1, Nek6, Timm8b, Pim2, Rpp21, Got2, Sipa1l3, Siah1b, Aamdc, Rbm45, D16Ertd472e, Gnpda1, Actg1, Mrps34, Mdn1, Cryz, Fundc1, Traf2, Gemin7, Terf1, Hbs1l, Ift22, Cacng3, Msmo1,
Sap30bp, Cebpg, Bptf, Dcaf5, Tsc22d1, Ghitm, Cuedc1, Zwint, Mta1, Clec4a2, Myo7a, Ndufab1, Nploc4, Mamdc4, Stk16, Foxn3, Rpl36, Gimap9, Stk26, Ube2l3, Clptm1, 4930558K02Rik, Nelfb, Tm4sf5, Abraxas1
